# abolished glutathione synthase activity

Organism: Schizosaccharomyces pombe
Source: PomBase single-locus phenotype annotations

A molecular function phenotype in which glutathione synthase activity is absent.

Genes whose perturbation gives this phenotype (1):
- gsa1 (glutathione synthetase large and small subunit Gsa1): gsa1-MN120 (unknown, Not assayed or wild type, Enzyme assay data) PMID:2894829

Identifier: FYPO:0002857
Synonyms: abolished glutathione synthetase activity; abolished GSH synthase activity; glutathione synthase activity abolished
Parent terms: is a abolished catalytic activity; is a abnormal glutathione synthase activity
